Organism: Xenopus laevis
Source: Alliance of Genome Resources disease annotations
Evidence codes: IEA electronic annotation

Associated genes (2):
- dhx9.L (DEAH-box helicase 9 L homeolog): implicated via orthology, IEA based on DHX9 (Hsa)
- dhx9.S (DEAH-box helicase 9 S homeolog): implicated via orthology, IEA based on DHX9 (Hsa)

Disease: autosomal dominant intellectual developmental disorder 75
An autosomal dominant intellectual developmental disorder that has material basis in heterozygous mutation in the DHX9 gene on chromosome 1q25.
Identifier: DOID:0061048
Synonyms: DHX9-RELATED DISORDER; MRD75
Parent terms: is a autosomal dominant intellectual developmental disorder
